# WAY-308121

Organism: Homo sapiens
Source: Probes & Drugs

Targets (8):
- RCE1 (Ras converting CAAX endopeptidase 1): biochemical pActivity 4.03
- ALDH1A1 (aldehyde dehydrogenase 1 family member A1): biochemical pActivity 4.4
- LMNA (lamin A/C): biochemical pActivity 4.45
- MEN1 (menin 1): biochemical pActivity 4.4
- KMT2A (lysine methyltransferase 2A): biochemical pActivity 4.4
- HTT (huntingtin): biochemical pActivity 5.65
- TSHR (thyroid stimulating hormone receptor): biochemical pActivity 4.8
- AMPC: biochemical pActivity 5.4
